# trunk paraxial mesenchyme

Organism: Mus musculus
Source: Alliance of Genome Resources curated wild-type expression
Aspect: anatomical structure
Further genes annotated only to more specific terms: 626

Genes expressed here (74):
- Ezh2 (enhancer of zeste 2 polycomb repressive complex 2 subunit): (TS19, RNA in situ) PMID:15520282
- Myf5 (myogenic factor 5): (TS12, RT-PCR) PMID:7956819; (TS16, RT-PCR) PMID:7956819
- Hoxc6 (homeobox C6): (TS13, RNA in situ) PMID:12917291; (TS15, RNA in situ) PMID:12917291
- Prickle1 (prickle planar cell polarity protein 1): (TS12, RNA in situ) PMID:17937400
- Tgfbr2 (transforming growth factor, beta receptor II): (TS15, immunohistochemistry) PMID:9879710
- Wnt5a (WNT family member 5A): (TS14, RNA in situ) PMID:10021340
- Fgfr1 (fibroblast growth factor receptor 1): (TS15, RNA in situ) PMID:11262239
- Arid1a (AT-rich interaction domain 1A): (TS13, RNA in situ) PMID:21647563
- Shroom3 (shroom family member 3): (TS13, knock-in reporter) PMID:10589677
- Tcf15 (transcription factor 15): (TS14, RNA in situ) PMID:7597044; (TS17, RNA in situ) PMID:7729571; 4 more
- Col5a1 (collagen, type V, alpha 1): (TS19, RNA in situ) PMID:17024418
- Glis1 (GLIS family zinc finger 1): (TS19, RNA in situ) PMID:12385751
- Mecp2 (methyl CpG binding protein 2): (TS18, RNA in situ) PMID:15780747; (TS15, RNA in situ) PMID:15780747
- Asxl1 (ASXL transcriptional regulator 1): (TS18, RNA in situ) PMID:16412590; (TS17, RNA in situ) PMID:16412590
- Hoxc9 (homeobox C9): (TS15, RNA in situ) PMID:12917291; (TS15, RNA in situ) PMID:9716520; 2 more
- Msx1 (msh homeobox 1): (TS15, knock-in reporter) PMID:9256350; (TS18, RNA in situ) PMID:10769239
- Hoxb8 (homeobox B8): (TS15, RNA in situ) PMID:8096483; (TS15, RNA in situ) PMID:9834182
- Zic3 (zinc finger protein of the cerebellum 3): (TS12, RNA in situ) PMID:15261827
- Hoxd4 (homeobox D4): (TS13, RNA in situ) PMID:2576400; (TS12, RNA in situ) PMID:10926763; 4 more
- Rhob (ras homolog family member B): (TS15, RNA in situ) PMID:10906464; (TS17, RNA in situ) PMID:10906464
- Efnb2 (ephrin B2): (TS13, RNA in situ) PMID:7651410
- Bok (BCL2-related ovarian killer): (TS17, RNA in situ) PMID:11741941
- Notch2 (notch 2): (TS15, RNA in situ) PMID:11262239
- Hoxc8 (homeobox C8): (TS14, RNA in situ) PMID:12917291; (TS15, RNA in situ) PMID:12917291; 5 more
- Myot (myotilin): (TS18, RNA in situ) PMID:11335118
- Hoxb7 (homeobox B7): (TS15, RNA in situ) PMID:8096483; (TS19, RNA in situ) PMID:7768176
- Cfdp1 (craniofacial development protein 1): (TS16, immunohistochemistry) PMID:10415329
- Rb1cc1 (RB1-inducible coiled-coil 1): (TS19, immunohistochemistry) PMID:15375585
- Cited2 (Cbp/p300-interacting transactivator, with Glu/Asp-rich carboxy-terminal domain, 2): (TS13, RNA in situ) PMID:9533950; (TS14, RNA in situ) PMID:9533950
- Hoxa11 (homeobox A11): (TS17, RNA in situ) PMID:8099045; (TS16, RNA in situ) PMID:8099045
- Tbx18 (T-box18): (TS17, RNA in situ) PMID:11118889
- Mmrn1 (multimerin 1): (TS17, RNA in situ) PMID:14996434
- Pappa (pregnancy-associated plasma protein A): (TS19, RNA in situ) PMID:14973274; (TS17, RNA in situ) PMID:14973274; 1 more
- Ripply2 (ripply transcriptional repressor 2): (TS12, RNA in situ) PMID:17937396
- Ptk7 (PTK7 protein tyrosine kinase 7): (TS16, RNA in situ) PMID:15019986
- Pax3 (paired box 3): (TS15, RNA in situ) PMID:10556048; (TS17, RNA in situ) PMID:9986734
- Kitl (kit ligand): (TS18, RNA in situ) PMID:7536655
- Hoxa5 (homeobox A5): (TS18, RNA in situ) PMID:10633854; (TS15, RNA in situ) PMID:2891502; 1 more
- Adh7 (alcohol dehydrogenase 7 (class IV), mu or sigma polypeptide): (TS15, RNA in situ) PMID:8621625
- Sort1 (sortilin 1): (TS15, RNA in situ) PMID:10064893
- Gdnf (glial cell line derived neurotrophic factor): (TS15, RNA in situ) PMID:8808409
- Efemp1 (epidermal growth factor-containing fibulin-like extracellular matrix protein 1): (TS15, RNA in situ) PMID:12915309
- Dll1 (delta like canonical Notch ligand 1): (TS15, RNA in situ) PMID:7671806; (TS15, RNA in situ) PMID:10906448; 1 more
- Tagln2 (transgelin 2): (TS15, RNA in situ) PMID:12049783
- Cer1 (cerberus 1, DAN family BMP antagonist): (TS15, RNA in situ) PMID:10906448; (TS15, RNA in situ) PMID:9501024
- Snai1 (snail family zinc finger 1): (TS13, RNA in situ) PMID:1483390; (TS13, RNA in situ) PMID:9671584; 2 more
- Hoxd3 (homeobox D3): (TS15, RNA in situ) PMID:11784046
- Hipk2 (homeodomain interacting protein kinase 2): (TS15, RNA in situ) PMID:16537918
- Meis1 (Meis homeobox 1): (TS17, RNA in situ) PMID:25363539; (TS17, knock-in reporter) PMID:25363539
- Epha4 (Eph receptor A4): (TS15, immunohistochemistry) PMID:7628636
- Hoxa7 (homeobox A7): (TS18, RNA in situ) PMID:10633854
- Hoxb4 (homeobox B4): (TS15, RNA in situ) PMID:2576400; (TS13, RNA in situ) PMID:2576400; 1 more
- Fst (follistatin): (TS14, RNA in situ) PMID:7600958; (TS12, RNA in situ) PMID:7600958; 1 more
- Cdkn1b (cyclin dependent kinase inhibitor 1B): (TS15, immunohistochemistry) PMID:9438383; (TS17, immunohistochemistry) PMID:9438383
- Myog (myogenin): (TS16, RT-PCR) PMID:7956819
- Fgf4 (fibroblast growth factor 4): (TS13, RNA in situ) PMID:21331042
- Tgfbr1 (transforming growth factor, beta receptor I): (TS15, immunohistochemistry) PMID:9879710
- Pax9 (paired box 9): (TS17, RNA in situ) PMID:7649395
- Tcf12 (transcription factor 12): (TS12, RNA in situ) PMID:15018808
- Twist1 (twist basic helix-loop-helix transcription factor 1): (TS13, RNA in situ) PMID:7547472; (TS16, RNA in situ) PMID:8565825; 1 more
- Kit (Kit proto-oncogene receptor tyrosine kinase): (TS17, RNA in situ) PMID:8806824
- Hoxb3 (homeobox B3): (TS19, RNA in situ) PMID:8625838
- Foxc2 (forkhead box C2): (TS15, RNA in situ) PMID:34256037
- Fgf8 (fibroblast growth factor 8): (TS12, RNA in situ) PMID:7768185; (TS13, RNA in situ) PMID:21331042
- Foxc1 (forkhead box C1): (TS15, RNA in situ) PMID:9126297; (TS12, RNA in situ) PMID:8375339
- Dapk1 (death associated protein kinase 1): (TS15, RNA in situ) PMID:16061358
- Meox1 (mesenchyme homeobox 1): (TS18, RNA in situ) PMID:10835627; (TS13, immunohistochemistry) PMID:9441674; 4 more
- Pax1 (paired box 1): (TS17, RNA in situ) PMID:8187635; (TS17, RNA in situ) PMID:2453291
- Yaf2 (YY1 associated factor 2): (TS16, RNA in situ) PMID:14557078
- Nrarp (Notch-regulated ankyrin repeat protein): (TS14, RNA in situ) PMID:11783997; (TS17, RNA in situ) PMID:11783997; 1 more
- Foxd2 (forkhead box D2): (TS13, RNA in situ) PMID:9510020
- Notch1 (notch 1): (TS13, RNA in situ) PMID:9441674; (TS15, RNA in situ) PMID:10906448; 3 more
- Hoxa4 (homeobox A4): (TS16, RNA in situ) PMID:2576648; (TS13, RNA in situ) PMID:2576400; 2 more
- Col2a1 (collagen, type II, alpha 1): (TS15, RNA in situ) PMID:1879363

Identifier: EMAPA:16183
Parent terms: is a paraxial mesenchyme; part of trunk mesenchyme
Child terms with annotated genes: trunk somite (613); somite 05 (17); somite 06 (12); somite 07 (9); somite 08 (6); trunk unsegmented mesenchyme (147); somite 09 (8); somite 10 (9); somite 11 (11); somite 12 (13); somite 13 (9); somite 14 (6); somite 15 (5); somite 16 (5); somite 17 (5); somite 18 (4); somite 19 (4); somite 20 (5); somite 21 (5); somite 22 (5); somite 23 (4); somite 24 (3); somite 25 (3); somite 26 (3); somite 27 (3); somite 28 (3); somite 29 (2); somite 30 (2)
